# PI-3K cascade:FGFR2

Organism: Homo sapiens
Source: miEAA, miRPathDB Reactome mature

microRNAs (12):
hsa-miR-140-5p, hsa-miR-376c-3p, hsa-miR-302a-5p, hsa-miR-218-1-3p, hsa-miR-7109-3p, hsa-miR-6826-5p, hsa-miR-4643, hsa-miR-548b-3p, hsa-miR-622, hsa-miR-503-5p, hsa-miR-448, hsa-miR-433-3p
